Organism: Mus musculus
Source: Alliance of Genome Resources disease annotations
Evidence codes: IEA electronic annotation

Associated genes (1):
- Ndufs3 (NADH:ubiquinone oxidoreductase core subunit S3): implicated via orthology, IEA based on NDUFS3 (Hsa)

Disease: nuclear type mitochondrial complex I deficiency 8
A nuclear type mitochondrial complex I deficiency that has material basis in homozygous or compound heterozygous mutation in the NDUFS3 gene on chromosome 11p11.2.
Identifier: DOID:0112081
Synonyms: MC1DN8; NDUFS3-RELATED CONDITION
Parent terms: is a autosomal recessive disease; is a nuclear type mitochondrial complex I deficiency
